# DNA topological change

Organism: Homo sapiens
Source: Harmonizome dataset GO Biological Process Annotations 2025
Set type: biological process
Association: gene-biological process associations from curated gene annotations
Measurement: association by literature curation

The process in which a transformation is induced in the topological structure of a double-stranded DNA helix, resulting in a change in linking number. (Gene Ontology, GO_0006265)

Genes (10):
- ERCC3 (ERCC excision repair 3, TFIIH core complex helicase subunit)
- HMGB1 (high mobility group box 1)
- HMGB2 (high mobility group box 2)
- TDRD3 (tudor domain containing 3)
- TOP1 (DNA topoisomerase I)
- TOP1MT (DNA topoisomerase I mitochondrial)
- TOP2A (DNA topoisomerase II alpha)
- TOP2B (DNA topoisomerase II beta)
- TOP3A (DNA topoisomerase III alpha)
- TOP3B (DNA topoisomerase III beta)

Link: http://amigo.geneontology.org/amigo/term/GO:0006265
